microRNA set: RPL8
Species: Homo sapiens
Database: miEAA, miRTarBase mature

microRNAs (9):
hsa-miR-130b-5p, hsa-miR-218-5p, hsa-miR-222-3p, hsa-miR-455-3p, hsa-miR-296-3p, hsa-miR-92b-3p, hsa-miR-92a-3p, hsa-miR-193b-3p, hsa-miR-320a-3p
